GO term: chondroitin-glucuronate 5-epimerase activity
Species: Danio rerio
Database: Gene Ontology annotations
Description: Catalysis of the reaction: chondroitin D-glucuronate = dermatan L-iduronate.
Identifier: GO:0047757
Parent terms: is a racemase and epimerase activity, acting on carbohydrates and derivatives
Aspect: molecular function
Evidence codes: IBA biological aspect of ancestor

Genes annotated directly (1):
- dsela (dermatan sulfate epimerase like a): enables, IBA
